# intrahepatic bile duct development (GO:0035622)

Organism: Rattus norvegicus
Source: miEAA, GO Annotations indirect mature

microRNAs (1):
rno-miR-101a-3p
